microRNA set: Cmtm3
Species: Mus musculus
Database: miEAA, miRTarBase mature

microRNAs (5):
mmu-miR-134-5p, mmu-miR-1943-5p, mmu-miR-1971, mmu-miR-1981-5p, mmu-miR-301b-3p
